dopamine metabolic process
Rattus norvegicus, Gene Ontology annotations

The chemical reactions and pathways involving dopamine, a catecholamine neurotransmitter and a metabolic precursor of noradrenaline and adrenaline.

Identifier: GO:0042417
Synonyms: dopamine metabolism
Parent terms: is a catecholamine metabolic process
Child terms with annotated genes: dopamine biosynthetic process (12); dopamine catabolic process (6)
Aspect: biological process
Evidence codes: IBA biological aspect of ancestor; IDA direct assay; IMP mutant phenotype; ISO sequence orthology; TAS traceable author statement

Genes annotated directly (7):
- Comt (catechol-O-methyltransferase): acts upstream of or within, ISO | involved in, IBA
- Cyp2d4 (cytochrome P450, family 2, subfamily d, polypeptide 4): involved in, IDA PMID:10945868
- Ddc (dopa decarboxylase): involved in, TAS PMID:7567987
- Myo5a (myosin VA): involved in, IMP PMID:29217155
- Npr1 (natriuretic peptide receptor 1): involved in, IMP PMID:15544851
- Slc1a1 (solute carrier family 1 member 1): involved in, ISO
- Tomt (transmembrane O-methyltransferase): involved in, IBA

Genes annotated directly: acts upstream of or within, ISO (13):
- Prkn (parkin RBR E3 ubiquitin protein ligase)
- Atp7a (ATPase copper transporting alpha)
- Ndufs4 (NADH:ubiquinone oxidoreductase subunit S4)
- Spr (sepiapterin reductase)
- Nr4a2 (nuclear receptor subfamily 4, group A, member 2)
- Drd2 (dopamine receptor D2)
- Mdga1 (MAM domain containing glycosylphosphatidylinositol anchor 1)
- Sncb (synuclein, beta)
- Snca (synuclein alpha)
- Sncaip (synuclein, alpha interacting protein)
- Grin2a (glutamate ionotropic receptor NMDA type subunit 2A)
- Gnat2 (G protein subunit alpha transducin 2)
- Hprt1 (hypoxanthine phosphoribosyltransferase 1)

Further genes annotated to more specific terms (12):
Th, Aldh2, Tgfb2, Agtr1a, Slc6a3, Sult1a1, Gch1, Dbh, Agtr2, Dao, Gpr37, Maoa
